# Ohdo Syndrome, X-Linked

Organism: Rattus norvegicus
Source: Rat Genome Database disease ontology annotations
Evidence codes: ISO sequence orthology

Genes annotated directly (1):
- Med12 (mediator complex subunit 12): ISO from OMIM; ISO from ClinVar PMID:23395478; ISO PMID:23395478

Identifier: DOID:9004628
Synonyms: BLEPHAROPHIMOSIS - INTELLECTUAL DISABILITY SYNDROME, MKB TYPE; blepharophimosis-mental retardation syndrome, Maat-Kievit-Brunner type; OHDOX
Parent terms: is a Ohdo syndrome
